pha-4 (Defective pharyngeal development protein 4) (part 4 of 5)
Caenorhabditis elegans, TF2DNA, genes with a predicted binding site upstream

Predicted targets, continued:
Y60A3A.24, C02F12.8, R04F11.2, C14C11.2, vha-18, Y71H2AM.1, snb-6, rpia-1, Y38H8A.2, F07H5.7, gar-3, nmtn-1, F38A1.9, cal-3, C03B1.1, R03G8.6, fbxa-31, cln-3.2, trmt-10A, cla-1, best-12, nspe-4, mog-1, srh-229, Y38H6C.9,
kri-1, srd-1, F19G12.11, str-115, T10E9.2, snf-8, srh-135, F46F5.5, C50F4.10, gpdh-3, Y17D7C.6, T24G10.2, C41D11.9, BE10.3, W04A8.5, dpy-28, acox-3, ksr-2, C09G12.17, C17E7.9, dsb-3, F23A7.4, cyp-35A1, C01A2.2, Y87G2A.20,
srd-45, F13C5.3, B0379.6, C34D4.2, ceh-82, C47E8.1, nhr-78, F40H6.6, Y62H9A.14, nhr-238, W02A2.9, E04F6.4, png-1, srh-88, F53C3.8, ptp-5.3, T04B2.7, C24H12.1, cyp-33C8, F56B3.11, Y47G6A.21, ucr-1, F21D9.11, C44B7.5, cogc-3,
srg-40, F23C8.11, C50B6.3, F57A10.2, ttm-5, Y40C7B.4, Y71H2B.2, Y51H4A.25, C16A11.10, F07F6.7, cyp-31A3, ZK154.6, K02E11.11, C45B11.6, F54F11.1, puf-8, srw-9, D2007.1, Y70C5B.1, rabn-5, alg-5, M01G12.5, clec-222, sphk-1, ZK637.4,
zipt-2.1, Y57G11C.33, F40F12.9, mocs-1, clp-10, fbxb-82, col-171, F20D6.9, B0432.10, B0252.5, R10D12.8, F10E9.4, B0244.15, ins-36, C56C10.9, C09G9.1, ubc-19, fip-7, F22B3.5, B0524.2, gly-8, K04A8.10, F48G7.8, pes-2.2, F57G12.1,
vps-72, sra-28, lurp-1, teg-1, K02E7.4, srx-128, C46E10.8, R09E10.13, sucl-2, C33D9.10, C05E11.7, gtnt-57, F53H2.3, C50F2.5, ifo-1, Y37F4.5, W09C2.8, gcy-13, pals-15, tsp-20, C05E11.3, K07A1.13, K02F6.7, sdha-2, Y18H1A.8,
spe-38, asm-3, C05B5.4, C13F10.7, rbc-2, Y45F10D.16, F14D2.5, twk-30, irld-8, unc-129, B0353.1, tsp-14, col-163, F58H1.7, M01H9.2, fipr-13, hsp-43, eif-3.H, str-231, F53B3.3, eor-2, C04E7.5, C07D8.6, srh-128, psf-3,
srb-12, rpl-13, F57G12.2, sre-6, nex-4, phf-30, lec-1, gnrr-6, ftt-2, linc-97, F13C5.5, nep-17, acdh-11, Y51A2B.5, irld-41, ptp-3, F41E6.8, srz-85, K09C6.9, T20F7.1, ZK418.10, ttr-3, str-228, tost-1, pept-3,
top-2, rfip-1, men-1, F59F5.4, R07B1.11, Y32G9A.5, rme-4, K11H12.11, ints-3, fbxa-160, nhr-121, Y71A12B.8, C16E9.2, srj-54, T21H3.5, T02E1.6, ufd-1, F49F1.5, col-78, perm-4, cfim-2, tatn-1, F11D11.21, F46B6.5, pro-3,
lgc-55, T20F5.8, C18C4.5, cpf-1, eat-6, rpl-35, hcf-1, clec-20, lgc-19, Y94H6A.12, wrt-8, abu-6, sulp-1, C11D2.7, BE10.1, C04C3.14, coq-2, nspg-4, F27E5.8, nhx-8, skr-9, klp-12, F26F4.6, cpg-4, C50E3.7,
npr-34, lgc-50, R03G8.1, nspg-5, ift-81, elo-5, taf-9, tag-120, mrpl-11, F43G9.21, dhhc-2, F15D4.6, ZK1307.8, F23H12.5, col-38, abf-5, lpr-1, cylc-1, lin-41, R04F11.3, emc-5, F07F6.8, gadr-5, fbxb-25, W02D9.2,
C30G12.6, ilys-6, cpsf-3, R02F2.8, lap-2, daf-6, Y47G6A.29, bcl-7, T03F6.4, lrx-1, F46C5.10, str-247, erd-2.2, R10D12.7, ngn-1, set-28, T27D12.6, R53.8, csn-4, abu-5, C55A6.3, D1005.6, Y37H2C.1, F22F7.2, srz-4,
C26B9.1, flor-1, ZK757.10, Y17D7C.2, W07B8.4, K11E4.1, ifbp-1, glb-10, srxa-4, poml-3, ssp-37, vkmt-1, F56C9.6, Y45G12C.4, fkh-2, Y38H8A.12, ZC317.1, Y39A1A.3, vps-33.2, C06A5.2, T20B12.4, K07H8.9, prp-17, ins-39, pigo-1,
srsx-3, fshr-1, tmyb-1, cgh-1, ptrn-1, ZK1053.4, C17C3.9, col-48, tbc-13, ZK622.5, mam-6, ZK354.9, nhr-91, npr-44, haf-3, grh-1, mboa-7, srlf-4, dcs-1, swip-10, C49G7.1, nrfl-1, F54F12.2, abf-6, B0222.5,
gfat-1, pas-7, Y49F6B.6, sna-3, F55F8.3, abf-3, C47E8.3, Y54E10BL.3, kcc-1, pqn-16, pfut-1, pcp-5, ceh-81, aaim-1, crn-4, rpl-9, W04B5.6, Y61B8A.6, K07H8.11, pat-6, nduf-7, srw-72, C09G1.2, evl-18, C23G10.10,
irld-52, ssup-72, M02H5.8, ncx-8, Y62E10A.20, F44D12.19, nhr-18, nssp-58, K05B2.4, str-221, C18E3.3, taf-13, F30F8.10, tra-2, F26F4.2, C02H6.1, F21H7.3, C42C1.3, C01C4.2, daf-15, elt-1, M70.5, B0495.5, zer-1, ZK1248.17,
Y47D9A.1, F17E5.2, Y51H7C.8, F47B8.14, srx-16, dsl-4, snrp-40.1, clec-78, rskd-1, F31F4.17, lin-8, srz-23, sre-34, srz-94, aex-6, pole-3, C14A4.7, F54F7.8, rpc-25, C08F8.9, wht-7, Y111B2A.12, mrps-18A, C30H6.8, C55A6.7,
C40H1.2, F44E2.7, kin-14, T10H4.13, mpz-1, Y39H10B.3, B0491.6, cyp-13A2, nlp-2, nspg-1, snrp-40.2, srr-7, R07A4.2, nhr-60, ugt-56, M03F8.7, mam-7, ZK686.6, T08D2.4, pqn-59, F32D8.7, cyp-25A5, uggt-2, snpc-1.4, str-30,
fip-5, F55G11.2, ergi-3, znf-236, F46F5.8, C14C10.2, ccct-1, itr-1, T22D1.5, C50B6.1, sri-37, C05B5.5, T06E4.7, srd-3, fbxa-206, ZK792.5, C15H11.13, T08D2.2, col-139, Y69H2.9, F36D3.16, F36F2.2, ska-3, F40G9.6, B0454.6,
str-84, pals-6, K08E5.6, K12H6.10, F56A11.6, F57B9.8, W01B11.6, K08D9.9, T08H10.3, T05A8.6, pals-17, fask-1, abhd-3.1, Y116A8C.10, F59B10.6, set-12, F46E10.18, D1086.1, mig-17, C07A9.13, try-16, F40A3.7, ubxn-2, Y105C5B.19, bli-3,
C09B7.2, K11H12.8, prmt-1, F44E5.1, ZK616.8, mboa-3, arrd-20, ZK353.5, Y22D7AL.1, clc-3, C32D5.8, del-6, F11D5.1, Y57G11A.5, Y43F8B.7, best-25, msp-76, sir-2.2, K08H10.10, F43G9.13, F59B2.9, C54E10.3, F07B10.7, ZK616.5, fipr-11,
F27C8.3, mvk-1, Y54G2A.10, C37C3.11, col-90, pst-2, K02E11.9, W05F2.6, flap-1, mboa-5, K02E10.6, tsp-12, ZK418.2, dpy-11, sosi-1, cyp-25A1, frpr-19, C01A2.9, T05B11.7, lea-1, F40G9.5, R05G9.1, ZK643.6, gale-1, spas-1,
srd-49, Y48A6B.10, F46H5.5, kin-23, ptp-5.2, sra-1, F08G12.5, C17H12.12, T27E4.7, fem-2, F09E10.6, nrde-3, R13D11.10, vha-15, hid-1, col-9, F35H12.5, rev-3, F49C5.7, spd-1, K09C4.4, srg-41, nxf-1, C52D10.1, W10C4.1,
cdap-2, par-2, vrp-1, F41G3.10, xpo-7, cacn-1, T13G4.7, hpo-32, B0205.8, F54D12.10, C28A5.6, spl-2, C17C3.6, C48E7.7, irld-29, rpb-12, sre-48, Y48G1C.7, txt-17, srt-69, F53E4.2, W03B1.5, C28F5.1, znf-593, B0564.6,
msd-4, fbp-1, abf-2, pqn-26, C27B7.6, Y59E9AR.8, ZK418.6, mam-8, Y110A2AR.1, gsto-1, eif-3.I, nucl-1, Y73C8C.12, dap-3, nhr-53, elpc-1, sax-7, flad-1, ptp-4A2, saeg-1, ZK1055.5, acc-1, acds-10, K01F9.2, aat-3,
F59B10.5, F58D5.2, ccch-2, jtr-1, col-131, ZK783.7, F14H3.15, sri-57, F14D2.8, fig-1, H14N18.4, nas-22, lips-5, K07E3.1, hic-1, ceh-53, srh-89, C50D2.10, manf-1, nhr-168, btb-15, nhr-54, ZK381.58, irld-34, fbxa-104,
C25A1.16, C07G3.8, C43E11.5, sel-11, F52E10.4, ani-3, K08B5.2, wdr-23, F55D12.6, T01D1.8, F48C1.3, F58G1.3, nmrk-1, otpl-6, F17A9.5, T28A11.17, C36E6.2, F13H10.1, F11E6.6, Y39G8B.2, hsp-16.20, gcy-22, tag-278, C28C12.12, pzls-1,
21ur-14777, otpl-5, 21ur-15319, ttr-57, dot-1.3, F40G9.12, best-2, mfsd-6, mod-1, T10B10.8, ZC190.5, lgc-27, M03B6.5, Y81G3A.6, Y48A6C.4, DH11.2, K02E2.11, D2024.10, F35E12.10, R10E11.6, plk-3, T16H12.2, dbr-1, M02B7.2, C47D12.4,
ZK856.18, C35D10.7, ZK112.5, twk-6, C31H5.7, mrpl-39, arx-3, twk-46, Y43C5A.2, hpo-33, srd-25, F27B3.7, C18A11.6, D2005.1, pak-1, C41D11.4, rabx-5, col-172, T01D1.7, ZC190.8, F14D2.15, str-73, fbxb-48, fem-1, moe-3,
tyra-3, R05G9R.1, T08G3.6, dct-19, K07A1.4, col-104, H09F14.1, col-46, T24C12.4, Y66D12A.24, C32A9.1, F54H5.2, F54C8.1, snpc-3.2, mec-1, nhr-246, oac-1, set-19, unc-22, guk-1, nhr-70, M28.2, T23G5.3, C06G3.3, mcm-3AP,
ZK218.11, fmo-2, B0507.6, bgnt-1.7, clec-194, emc-1, F54D8.6, set-26, mrps-12, srz-38, F31F4.1, Y48G1A.1, T27E7.9, K07C11.10, gem-4, F20D6.5, H10D18.6, twk-8, R11G1.2, che-2, oac-27, F44A6.5, str-60, F55D10.4, sru-36,
gln-3, pgap-3, Y82E9BR.5, F49C5.3, ceeh-2, W08E12.6, nas-13, ptp-5.1, Y49G5B.1, srw-10, Y9D1A.1, gcsh-1, pdi-2, F26C11.3, sel-15, ins-20, C25D7.16, R05A10.3, col-83, T08B1.1, clec-73, F32E10.5, cest-31, T20F10.5, Y73B6BL.12,
Y4C6B.2, chts-1, ZK616.3, C35A5.4, ifta-2, C05D9.7, Y47D7A.11, C09D4.6, C04F12.16, F32G8.2, C52B9.8, C09D4.1, C24F3.2, Y39A3A.4, F41C6.7, C56C10.6, Y110A7A.21, C45B2.3, lsy-12, her-1, tag-138, Y11D7A.3, F41G3.19, srd-39, mfsd-8.5,
frpr-4, madf-11, Y53C10A.10, F26A3.7, K02E11.6, C01G5.4, unc-17, tsp-19, ZK402.5, smg-3, let-858, ostd-1, F13B12.4, rbm-39, F47B3.6, chil-4, C02D5.4, uev-3, pie-1, srt-65, rpl-38, dpy-21, Y26G10.6, ztf-2, cyp-36A1,
cnc-9, col-144, grp-1, srh-265, cpsf-2, npr-32, wdr-62, rsd-6, fbxa-69, nit-1, ZK721.3, F52H2.15, F48G7.10, dmsr-3, Y50F7A.2, T25B6.5, Y37F4.1, dct-15, svh-1, T02G5.11, ttll-9, C38D9.2, F55F10.3, fbxc-8, ztf-16,
frpr-12, wdr-5.1, cutl-20, R52.6, F35D11.1, C54C8.12, algn-6, F36D3.8, mig-22, T26E3.6, aps-2, fbxa-8, col-95, fbxb-56, F14B6.2, W08F4.11, gst-35, Y53F4B.51, natb-1, F22H10.1, msp-57, C56E6.9, clec-151, molo-1, srh-247,
C29E4.12, unc-73, K10H10.9, ntr-2, F35E8.10, fbxb-14, pqn-91, W04E12.9, math-26, Y61A9LA.7, wht-1, pals-11, nhr-72, srh-165, F20G2.2, ZC513.14, B0207.5, mecr-2, F44D12.6, clec-228, Y65B4A.7, cnp-3, spp-31, F42H10.3, nspe-1,
gex-5, K09H9.8, W04D2.4, nstp-9, ZC239.21, arl-6, T07E3.3, vacl-14, gcy-9, F23A7.1, str-185, aka-1, atn-1, gtnt-11, T19A6.1, srx-131, K04C1.2, W02H5.9, srsx-6, exp-2, F43C1.7, C03B1.5, F34H10.1, nssp-57, srd-2,
C36B7.5, F21H12.3, Y38H6C.20, F43G9.4, pqn-76, T06F4.3, romo-1, egl-20, K08D8.9, flp-25, F47D12.3, ZK84.2, Y75D11A.1, C18B2.4, T04G9.4, zfp-2, pqn-21, C34B2.4, Y1B5A.1, Y18D10A.11, R08C7.1, pqn-65, F08G12.3, sel-8, egl-47,
mab-23, lgc-52, Y37A1A.2, vab-10, cysl-1, C01B10.11, aexr-1, pod-1, pqn-39, ife-4, srbc-26, nhr-222, C01G6.2, str-45, gcst-1, str-140, K01C8.2, F01F1.3, B0261.9, glct-6, C35A5.11, fbxc-58, nspa-3, srx-80, F09C6.14,
gst-14, nmur-2, fbxa-195, Y105C5B.1418, glb-16, K10D11.2, Y54G2A.21, hasp-1, W04A8.1, K08D10.5, abts-3, melo-1, T19E7.6, nhr-179, srt-6, K07E8.7, srw-11, K08D8.10, lin-10, W03G9.10, F25A2.1, sre-30, nhr-204, srg-30, B0250.7,
gtf-2H2C, F17H10.1, R05H11.2, str-209, fbxb-93, F36H5.8, ndab-1, T08G5.15, F01G10.10, Y82E9BR.7, ubc-25, selt-1.1, AH9.3, T22D1.18, T09B4.7, K08C7.4, F35E8.6, dnj-25, F35E2.2, cul-6, C17F3.3, H12I19.8, gpc-1, C05D12.2, fkb-5,
srg-39, C56C10.7, W03F8.6, T01D1.4, cutl-27, M116.5, Y73F8A.33, C34E10.9, nex-3, clec-64, lsy-22, sams-4, fbxa-88, rol-3, micu-3, F36D1.15, pyr-1, bir-2, F20G2.5, Y75B12B.3, F42G2.7, enu-3.2, C08F8.6, T13A10.2, cyp-34A6,
C47E8.4, ins-38, frm-1, F10D2.10, rps-28, xpd-1, F27C8.2, tsen-34, lin-59, prg-2, str-244, W06G6.12, Y51F10.3, vit-1, T10H10.2, inpp-4B, ZK546.5, C25F6.8, pha-4, Y69E1A.8, E03H4.4, ubl-5, C31H1.5, K04A8.1, fbxb-105,
nhr-110, eol-1, prdh-1, brc-2, F35C11.6, mdt-4, ZK836.3, ubc-24, T23D5.3, W05E10.2, C02G6.3, crt-1, F11C1.9, F22H10.6, F11G11.5, Y116A8A.2, T28F12.1, M02F4.1, exc-6, C46F11.5, Y48G8AL.16, kgb-1, C33E10.5, F58F6.6, rfc-3,
F09B12.7, ZK180.8, F53F4.4, mtx-1, ced-5, nspd-10, F14H12.2, hsp-16.11, nhr-90, fbxa-120, T07D1.5, sar-1, nceh-1, F58E6.4, mjl-1, ttr-4, ncr-2, srsx-14, pph-4.2, tyr-5, F10C1.3, pqn-79, T14B1.1, lin-42, T08B6.4,
Y46C8AL.11, ssb-1, F59F5.7, mrps-15, K06A4.10, nhr-30, lpd-7, rme-6, F16F9.1, dpl-1, nlp-17, Y71A12B.3, icap-1, twk-31, C01B4.6, hpd-1, srsx-9, Y37E11B.1, R10F2.5, Y41C4A.7, F59B1.8, lgc-25, pud-1.1, H14A12.5, K09F6.11,
ncs-7, F54D12.8, epn-1, Y43F8C.23, sup-37, str-44, F57C7.4, Y51H4A.938, fbxa-17, F40E12.1, stdh-2, F22D6.15, Y45F10C.4, ulp-1, ftr-1, eif-2Balpha, K01D12.1, Y57G11B.2, B0464.6, T24E12.10, F31B9.2, srw-61, sco-1, natc-1, acl-1,
rplp-2.2, col-96, F14F8.8, vet-6, col-63, Y18H1A.2, D2030.8, map-2, rpl-30, T10B11.8, rpl-42, F49E10.4, F41C3.7, M01B2.8, gcy-15, spe-44, Y54F10AM.8, F36D3.5, F54B3.1, R10E8.6, C01G6.4, cth-2, clec-172, K02E11.5, ZC190.7,
scl-26, W06D11.2, grl-30, sdc-2, mrck-1, Y32G9A.12, kel-3, tufm-2, DH11.5, F19G12.9, drn-1, cct-6, srh-270, M01G5.1, attf-2, hcp-1, H12D21.10, exoc-7, unc-70, F56F10.2, F02E11.7, F26F2.8, W02H5.2, fbxc-35, F28H6.6,
pqn-78, srbc-7, ubc-21, grl-31, drd-5, Y116F11B.14, cpg-19, Y116A8C.49, mrpl-45, C36B7.1, T22D1.2, pros-1, srh-276, Y59E9AR.7, srw-130, T27F6.1, W02H5.10, K12H4.7, irld-63, clec-85, kca-1, agl-1, slfl-4, F17E9.5, W03F9.3,
F21D9.1, F13H6.5, dnj-13, sru-6, T05F1.7, rom-4, aqp-5, smu-1, ocr-2, pcp-2, F31F7.2, K07E8.6, C06E2.9, F32B5.1, Y94H6A.7, clec-15, W04H10.2, try-7, npr-16, clec-227, C04E6.4, mpst-3, chil-19, W10D9.1, ran-1,
unc-34, kqt-2, Y46E12BL.2, semo-1, B0334.13, ZK892.6, F23D12.2, nhr-281, M88.3, txt-14, cbd-1, rabr-3, syx-18, oig-1, col-151, K03B4.8, C02F12.9, K08F8.7, ribo-1, R11G10.4, glam-2, ZK994.6, F32D8.2, ash-2, thn-5,
F30A10.14, gyf-1, D1054.19, str-217, gbh-1, gtnt-54, R13D11.11, pod-2, mtm-1, H11E01.2, nex-1, R09A1.3, Y41D4A.4, str-163, mrpl-10, K06H7.8, pqn-57, elo-8, set-5, gras-1, ebax-1, ctbp-1, C11H1.5, mppa-1, F21C10.4,
F09E5.8, mgl-3, sri-30, srlf-6, mrps-9, B0410.1, lact-2, F23H11.4, fbxa-165, cnnm-4, srj-53, R03G8.4, nrf-6, K06H6.6, ceh-37, strm-1, idpb-2, unc-75, nhr-167, B0391.3, 21ur-10109, rnp-8, srx-68, srh-99, gly-13,
F46F5.15, eif-3.E, fbxa-190, T07G12.2, F40F9.10, C27D8.2, gnrr-3, tmem-208, T13C2.3, actl-1, irld-57, rbg-2, clec-121, D2062.5, ZK105.8, ubxn-4, W02H3.3, lov-1, W08F4.7, R10E4.9, EGAP4.1, hse-5, F26G5.1, C46E10.2, moc-1,
srv-32, Y48G1C.13, fbxa-59, vit-5, prdx-6, fem-3, nprt-1, R07E4.5, hda-3, srx-23, F23D12.1, clec-3, K08D8.4, nssp-86, F59B10.3, F59F4.3, htt-1, puf-12, pgp-12, Y45F10B.12, acp-6, skr-8, lact-4, Y74C10AL.2, Y19D10A.1,
tsp-9, cyn-11, ZK858.6, ceh-75, C30G12.2, acer-1, F35C5.1, gtnt-22, srsx-11, C01F1.6, C07B5.2, Y67D8C.6, D1086.5, R119.1, col-74, ncx-4, C49A1.10, B0454.5, riok-1, C17H12.8, F10D11.2, dnj-4, lagr-1, C24D10.4, phat-7,
C18A3.7, R07E5.6, Y102E9.5, Y73E7A.6, zipt-17, cyp-13A5, ssp-28, dnj-30, skr-1, F38B6.4, F23D12.4, ZK666.14, F49D11.2, R04A9.6, lips-8, C25G4.8, otpl-2, hpo-2, F28A10.8, aqp-10, maa-1, M106.3, sluh-7, nas-25, Y67A10A.7,
C04G6.13, kin-16, tmem-145, C14A6.3, C53A5.17, fbxa-199, nccd-1, grk-1, cyp-13B1, ZK512.1, spp-15, taf-2, his-24, F56C4.2, npp-15, skr-3, F54C1.1, fbxa-105, haf-8, srh-291, F56A8.9, srj-33, srr-3, ddr-1, Y57G11B.6,
F33D11.6, ZK105.11, ZK1128.3, W03G1.2, T28B8.1, ins-28, F45D11.16, W08E12.2, Y42H9AR.1, Y4C6A.3, spp-13, T07F12.2, Y47G6A.22, efl-2, abl-1, K01A12.4, exos-4.2, lipl-4, bec-1, K10G4.16, C05G5.5, aat-6, spe-40, mus-101, delm-1,
Y38F2AL.6, glit-1, mpst-5, pals-18, lgc-4, dnc-2, scl-27, irld-23, F14F3.5, htp-3, ZC266.1, C14C10.1, flp-23, fis-2, T24D8.6, fbxa-45, F33D11.10, frm-10, srt-33, Y51A2D.1, M163.10, hlh-11, Y71F9AL.9, M04C9.2, F19C7.8,
ubc-12, F57B1.8, ymel-1, C49C8.6, srab-11, nhr-86, C06A6.2, F58G6.3, H20J04.6, clec-265, lin-40, Y71H2AM.14, zmp-4, rep-1, gpa-5, W06D11.1, eif-3.G, W01D2.3, F53E4.1, haf-4, msa-1, F07C4.6, str-125, C02E7.8, Y68A4A.10,
Y82E9BR.6, ZC239.16, sre-47, sre-20, hrpf-2, F28A10.5, cogc-2, str-168, ivns-1, C13B9.2, B0222.11, gcy-4, Y60A3A.8, ctf-18, Y62H9A.3, nhr-107, nhl-1, dsc-4, F20A1.6, Y53G8AM.2, mif-3, T12A7.6, K07H8.12, C45G7.4, ipla-4,
T28A8.2, T24H10.1, tpan-1, adm-2, Y38E10A.1, srm-3, mec-3, F47C12.12, Y75B7B.2, ivd-1, gpx-7, C45G9.10, arx-5, C47F8.7, T16G12.8, C31H2.4, T11F9.14, T05C12.11, C31E10.1, ZK697.14, srg-64, C50C3.19, twk-25, F59A6.12, Y45G12C.1,
nhr-114, btb-13, C09B9.2, ZK218.8, htas-1, Y73B6BL.270, lin-11, T08B1.4, Y37E11AM.2, hlh-15, C09B8.8, ZC196.5, ZC455.1, hpa-2, Y17D7C.1, scrm-4, gcc-1, srx-98, F17H10.2, sqv-7, zhp-2, slc-25A46, Y54E2A.8, snf-2, ain-1,
C34F6.10, C06C6.7, F59E12.3, T16G12.7, nssp-41, srv-31, C26C6.4, oac-58, Y38C1AB.7, F45G2.8, ttr-21, glf-1, sri-5, K09C4.10, yars-1, Y54F10BM.3, gst-15, K02E7.11, ZC190.9, skr-19, C32F10.8, ptr-19, F21D5.4, F49B2.7, Y43F8C.6,
ugt-25, W05F2.4, smf-2, mrpl-35, F58B4.6, srx-84, W03D8.1, K05F6.8, ensa-1, srz-75, F01D5.6, C31H1.1, T22C1.11, cht-2, mutd-1, sfxn-2, F48F7.5, die-1, grsp-2, hxk-3, R02D5.9, elo-7, T28F4.4, srt-52, rgr-1,
syd-1, srd-50, R160.10, Y39B6A.5, pud-1.2, Y102A5C.4, pgap-1, sav-1, puf-3, mboa-4, nhr-19, srp-5, vps-18, C08G5.6, Y22D7AR.6, C18B2.3, droe-8, srg-1, Y22D7AL.9, str-255, F21D5.5, C34B4.3, F31E3.6, ape-1, hlh-2,
Y56A3A.6, F43C11.4, R160.3, acr-9, Y38H8A.7, K01A12.3, F31E8.4, cutl-4, clu-1, srab-26, srw-59, cyl-1, W01F3.2, Y73B3A.3, Y19D10A.16, bath-15, bath-39, T16G1.13, ags-3, W03C9.6, pab-1, gtnt-20, gtnt-25, R09D1.14, B0564.9,
W06D11.5, Y47D3A.34, nhr-94, gpx-2, acl-11, exl-1, famp-1, F08F3.6, snu-66, jmjc-1, clec-45, 21ur-15639, C24H12.2, F46F5.10, rfl-1, C33E10.6, Y6B3B.3, xbx-3, W02F12.2, tasp-1, rack-1, skr-5, W04A8.6, K11D12.6, srh-220,
Y87G2A.18, efhd-1, imb-3, B0024.4, dpy-7, F48E8.3, let-522, lys-4, R11G10.3, dlc-3, F09G2.2, Y105C5B.1413, B0238.13, F14H3.6, Y39E4B.13, F56D6.12, C05G5.1, C09E7.5, gtnt-6, T23F6.3, cyp-43A1, math-8, Y46G5A.36, yop-1, Y73F8A.35,
frpr-17, mltn-11, F53B1.8, nssp-30, F19C7.3, C30F12.4, M6.4, Y119C1B.10, bath-40, kel-10, F28C1.1, npr-12, C01F1.5, lbp-5, Y73B6BL.28, gly-17, F16G10.15, C17H1.2, sec-23, ZK792.7, gpx-3, srh-154, K10D2.8, R08E3.3, unc-96,
acr-5, R01B10.3, sup-35, cror-1, kin-33, C26C6.6, T25B9.11, F26A1.4, str-262, moma-1, npp-13, smgl-2, nhj-1, K02F3.2, Y42H9AR.5, srx-55, C09F5.3, T28A11.16, eme-1, cdr-3, ZK1307.7, Y67A10A.2, suds-3, F16B4.3, F28B4.4,
M163.6, F07C3.9, srlf-5, pals-14, Y38H6A.1, ZK1098.9, gur-5, nca-2, C46A5.4, gid-1, kin-20, M02E1.1, F09C6.11, tra-1, mdt-9, C35E7.7, nuo-1, sri-50, F23D12.3, F44D12.10, Y53C10A.15, F52A8.3, srab-18, ZK250.2, F54B11.7,
C04F5.9, klp-16, C32E8.12, R02D5.10, T01G1.2, cpg-20, str-248, H04M03.12, ops-1, C07E3.3, F22B3.10, C32H11.11, thn-6, Y37A1A.4, mac-1, sorf-2, clec-79, rsa-1, rplp-2.1, add-1, F26F2.13, aipl-1, C04G6.2, srg-27, gfi-1,
sek-5, ykt-6, F56H6.3, asm-1, T27A8.2, F16G10.1, ins-6, nssp-72, Y39F10C.3, jac-1, srv-17, mrps-18B, clec-156, F57B1.5, srg-38, M02D8.2, thn-4, gcn-1, nhr-119, szy-20, nhr-232, K08D12.8, frm-7, C08F11.3, sra-35,
simr-1, algn-7, F35H10.6, chil-10, tbx-36, F48G7.7, hst-3.1, mul-1, tin-10, srz-62, H25P19.1, F23D12.10, gst-38, F47B10.8, srx-66, elo-4, pold-2, srab-3, ZK380.4, D1054.1, hrg-9, glc-1, idpb-1, tps-1, crp-1,
btbd-10, C04B4.1, K04G11.3, pmt-1, grl-7, nspd-9, B0563.5, nssp-23, zipt-3, ZK512.10, Y54G2A.36, cyp-13A6, eif-3.F, C31E10.5, C05E11.2, C02F5.3, F35C11.5, rrf-2, exc-14, tars-1, Y20C6A.1, ZK418.13, mpc-1, pals-28, C44H9.6,
T09E11.10, T19C3.4, pot-2, srbc-64, Y105C5B.17, spc-2, lir-1, oac-17, haf-9, W02D7.6, F21C10.7, Y47D7A.3, C07D10.5, clec-264, Y116A8A.150, mks-2, Y19D10A.2, ccdc-149, osm-10, T10B5.3, mis-12, F44F4.15, F46H5.4, gyg-1, nyn-1,
cst-1, nas-17, C08H9.18, oac-23, nhr-61, ril-1, M04D8.4, F07C3.16, srbc-11, W01C9.1, kcnl-4, K11D12.8, arg-1, C04B4.2, mes-3, srh-129, ndc-80, F09C6.3, T09F3.5, Y75B7AR.1, F16B4.7, Y62H9A.4, C01G5.5, R74.8, C41D7.1,
his-32, set-22, nlp-62, fbxa-27, F57G4.1, msrp-5, K07F5.16, ZC518.4, F17E9.2, rap-2, K09H9.7, 21ur-12313, Y52D5A.1, F28B3.10, clh-2, F41G3.20, Y71F9AM.8, tmem-120, pho-10, gcy-5, C11E4.6, F15G9.5, Y48G1C.6, row-1, pmr-1,
str-199, Y45F10C.2, Y73E7A.3, utp-11, K06H7.7, srd-63, slo-2, Y73C8B.5, F22F4.4, F36D1.8, hmr-1, flp-6, dpff-1, glb-33, dgk-1, ZK662.5, str-150, R07B1.13, lim-8, pgam-5, hmp-2, uba-1, sdz-16, C07D8.5, F16H6.5,
rgs-10, col-115, ZC196.8, fbxa-9, F31F7.1, C53C11.1, chn-1, E02H4.8, lgc-7, bicd-1, erp-44.3, arrd-21, par-1, lin-38, F46G10.1, gst-44, tomm-40, aptf-4, B0511.12, hprt-1, asb-1, urb-1, zig-1, Y116F11B.6, tmed-13,
srv-29, srpa-72, lin-37, div-1, clec-208, D2085.7, K03D3.14, zig-3, ser-2, F10E9.2, ZK1055.7, pxn-2, str-38, Y5F2A.4, F35A5.2, F36D1.9, srh-148, dylt-1, sto-3, egg-4, T07D4.5, K08D8.11, ZC504.1, abt-2, trpp-5,
srj-37, clec-173, C02B4.3, nhr-261, F38B6.8, fbxb-31, srh-141, T13G4.5, rfgp-2, hpo-26, arr-1, hyl-1, T13C2.7, R10D12.15, acly-1, C09E7.9, F13B12.6, Y18D10A.26, C14A11.9, nhr-134, frpr-10, Y73B3A.4, str-233, epg-4, Y71H2AM.25,
pro-1, srx-51, T26C11.8, srb-11, F20C5.6, M199.2, C49C3.15, algn-12, str-74, F38A1.15, wrt-7, apc-2, rpl-6, math-50, B0511.11, Y48G1BM.7, nos-1, efn-3, sri-2, K07F5.15, der-2, gtnt-36, glr-7, Y26E6A.3, folt-1,
T11F8.4, C55B6.1, srw-38, unc-23, Y75B8A.37, msd-2, ndx-6, C41G6.12, C07G1.6, lig-4, imp-2, R03E9.2, F26D2.13, pqn-72, C45B11.5, C27F2.6, srh-39, C08E8.4, str-19, W03D2.11, F46A8.11, Y38F2AR.10, math-9, C49G9.2, C03H5.5,
hpo-39, clh-5, gldi-10, F26D2.14, K02F3.12, sri-4, Y62H9A.13, fln-2, C17H12.2, Y39B6A.37, aqp-8, Y45G12B.2, bli-6, ccd-5, T05F1.4, ceh-83, tomm-70, C14E2.7, mltn-13, F10G7.12, Y62F5A.10, col-166, glb-6, fcmt-1, txdc-12.2,
T09A5.5, C13A2.7, gpn-1, cest-10, F49E12.12, nhr-32, F07A5.4, flp-11, enri-1, jph-1, clec-181, F08D12.12, R74.2, F25D1.3, srr-9, tsp-21, tsp-7, C31H5.4, him-18, R102.4, sup-17, rpsa-1, F33A8.4, txt-18, spp-18,
sulp-4, F38H4.4, F21C10.1, sul-1, F13E6.1, C42C1.8, ZC506.1, nssp-13, irld-27, ergi-2, sprp-4, T04D1.2, nas-21, unc-55, srz-56, F08F8.7, spl-1, srz-3, nsph-3.2, T10B5.7, C14A4.9, srh-166, gly-2, hmit-1.1, bgnt-1.3,
ubr-5, C27D8.1, ncx-10, skpo-1, sdz-35, W02D9.9, vti-1, cdh-3, grsp-3, arp-11, his-69, gbh-2, T28C6.3, sms-5, rbm-3.2, C05B5.2, Y80D4G.1, hsp-12.1, spr-4, pign-1, hlh-6, adss-1, fcp-1, clec-117, fkh-6,
W02B3.7, F36H2.6, irld-25, H03A11.2, srj-44, ZK1290.13, M03F8.5, ttr-40, srw-96, nspa-9, eat-17, crld-1, E02H9.7, F55A4.7, nhr-206, F35E8.9, Y7A5A.9, mcm-7, T11F8.5, nhr-118, irld-61, skr-6, rme-1, R07E5.17, hlb-1,
ZK262.4, trpl-2, F01G10.6, rdy-2, T01D1.5, dpy-31, scrm-3, W04D12.1, fbxa-78, nssp-25, W10D9.2, fbxa-152, fcho-1, C17D12.9, F07G11.1, Y39A1A.10, C06A1.6, mxl-1, T23F11.4, sdz-8, mfb-1, F53B2.5, F43C9.1, C16A11.2, F26D2.15,
tofu-5, T20B12.3, D2023.4, C26E6.12, Y7A5A.1, svh-11, F11D5.7, tmem-184, asb-2, eif-1, T23F2.3, pmp-2, C05E4.12, cdk-5, rfk-1, F44B9.8, R05G6.12, rpn-11, cest-35.2, F48A9.2, arx-4, str-172, str-193, srx-45, aap-1,
C53A3.1, M02D8.5, nhr-189, Y39G8B.5, Y15E3A.3, R07B7.9, R09A8.1, R03A10.5, spp-11, BAH-4, ckb-3, srw-121, F23B2.10, C47E12.12, ZK652.8, srz-48, B0294.3, fip-4, lab-2, Y54G2A.20, F46F11.11, ptr-21, pssy-2, sssh-1, dnj-19,
mek-2, T14B4.5, F41C3.6, srx-87, his-72, acs-16, C24H12.6, bre-1, uvs-1, Y53G8AR.1, grl-6, W02H5.12, srh-82, C31C9.6, ZK380.2, him-8, eak-7, R13H4.7, sel-2, nssp-22, glb-24, W09G3.7, D1081.3, pqn-80, T04C9.3,
gclm-1, zig-8, gst-13, T28A11.4, ccm-3, Y40C7B.5, pigb-1, C50E10.2, Y32H12A.8, ZC21.6, F13H10.8, nas-7, cutl-23, ears-1, natc-2, T23G7.2, F40G9.19, idpc-3, try-15, F09E10.1, tsr-2, T05F1.9, T08D10.4, srd-68, gldi-8,
rpl-27, txbp-3, T06C10.3, F25F8.1, C40C9.3, unc-52, T22D1.3, cct-1, mec-17, H12I19.115, F46F5.16, B0025.4, C34H4.2, hsp-3, C15B12.9, mrp-2, nspd-5, smk-1, npr-36, nhr-135, B0205.5, F28B3.1, prx-19, srm-4, F21A9.1,
syf-2, B0024.15, acdh-13, K03B8.11, K04F10.3, Y105C5B.20, C08F11.12, ikke-1, bli-4, fbxa-144, Y57A10C.8, F02H6.7, F55G1.6, scav-3, K03H1.11, srh-218, cyb-2.2, H32C10.1, klp-18, cdgs-1, Y45G12C.16, srx-32, eef-1A.1, str-252, F49C12.6,
his-58, nhr-44, F54F2.9, cip-2A, tag-250, Y97E10AR.6, T06C12.11, F44E7.7, fbxa-54, F33D11.2, T13G4.4, cil-7, F47H4.2, txdc-12.1, nasp-1, hrg-3, pak-2, tiar-2, ztf-17, gtnt-12, H32K16.2, F26F2.11, H34I24.1, grd-9, fbxa-209,
F21F12.1, madf-4, trm-1, C12D12.3, abu-7, R07B7.2, srt-54, xrn-2, H14N18.2, rps-8, F11C1.7, pqn-74, fbxc-4, npr-7, sftb-2, fbxa-37, ttc-17, gon-1, Y110A7A.7, lron-8, dlg-1, egl-15, kvs-5, F30H5.5, eri-3,
parn-2, dpy-3, lgc-24, C18D4.3, madf-1, T25D10.4, srlf-11, affl-1, mrpl-30, brp-1, idpb-3, gsox-1, pals-13, Y51H4A.936, F47E1.4, skr-18, F22E12.3, T28A11.18, ZK757.1, Y47H9C.1, str-136, C09G1.4, gly-21, AH6.3, str-204
